Organism: Rattus norvegicus
Source: Gene Ontology annotations
Aspect: molecular function
Evidence codes: EXP inferred from experiment; IEA electronic annotation; ISO sequence orthology

Genes annotated directly (2):
- Inpp4b (inositol polyphosphate-4-phosphatase type II B): enables, EXP PMID:9295334; IEA; ISO
- Inpp4a (inositol polyphosphate-4-phosphatase type I A): enables, EXP PMID:7608176; IEA

GO term: inositol-1,3,4-trisphosphate 4-phosphatase activity
Catalysis of the reaction: D-myo-inositol 1,3,4-trisphosphate + H2O = myo-inositol 1,3-bisphosphate + phosphate.
Identifier: GO:0017161
Parent terms: is a inositol trisphosphate phosphatase activity
